Organism: Homo sapiens
Source: Enrichr library ARCHS4 Tissues
Set type: genes most highly and specifically expressed in a cell line or tissue across uniformly processed public RNA-seq samples
Resource: http://amp.pharm.mssm.edu/archs4

Genes (2316):
KCNH8, OBI1, TSNAX-DISC1, ARB2BP, MESP1, GRM8, ABCG4, PRPH2, ARHGAP40, WDR38, SNRPCP9, NPAS3, FMO7P, MLF1, BTF3P13, PTHLH, ZFPM2, MSH3, PAX9, TTLL9, CNBD1, MBIP, GDF9, OR6A2, RFPL4A,
STAB2, LOXHD1, H2AC12, HPF1, DDX11L1, PCLO, PLCZ1, SCAND3, FMN2, BORCS5, IGLL3P, ZEB2P1, ZNF541, TDRD6, GLTPP1, IL1RAPL2, ZNF607, FOXR1, ZNF547, FHIT, SH3BGR, PTGDR, MARCHF11, ZNF511-PRAP1, MTND5P6,
HAL, MAP2K4P1, KLHL11, SYT9, PRKD1, CFAP77, CCNYL2, RNF38, TTC5, PLPP6, DSCAM, PRR23D1, ADH5P3, NYAP2, SEMA3D, JAKMIP3, DUS4L, CYP19A1, GYPE, CPNE4, CCDC160, C1orf74, SDAD1P1, TRBV20OR9-2, TERB1,
SRSF12, VIL1, RAB20, FOXQ1, FBXL7, LRRC17, NR3C2, TMEM51, KIF26B, CDC25C, LRRN4, DLL3, SORCS3, HTR4, KHDC3L, BNIP3P15, PRSS16, YY2, E2F8, PTTG1, CGN, FAM90A17, GRPR, FGF14, CXXC4,
MYO18B, MEGF11, PTPRH, FBXW12, CDS1, GGACT, CHCHD4P3, DDI2, TEX14, THBS4, ARHGEF33, PEX12, MFAP3L, CBX2, UNC5D, CYP24A1, ERO1B, CTSV, PCDH11X, IGSF11, CFAP65, FMO6P, DCC, ZNF805, ALOX15,
PHEX, FOXO6, CCDC59, SYTL3, CENPA, PSEN2, TAFA1, PIH1D2, ULK4P2, EEF1B2P4, SLC30A10, CALN1, PDE6C, GOLGA8CP, NXPH4, KHDRBS3, AMOT, DBF4P1, TENT5D, RRAS2, EPCAM, BMS1P17, NBEAP3, YPEL5, KRTAP10-2,
KCNH5, DUXB, OR2T3, PLB1, DNAH5, DRC7, GRK7, TCF15, DZIP1, TIGD2, ZNF80, LIMA1, BMS1P22, UBE2U, CYP7B1, ZNF804B, ALOXE3, LMOD3, ZNF10, NKAIN2, H4C1, FAM220A, SEPTIN14P2, ENPP7P14, USP17L11,
CCL20, AZIN2, CCDC162P, MTFR2, BUB1B, DAW1, FMO2, ZBTB2, OR7E36P, CCR3, LRR1, OR51K1P, COX7BP1, OR8G5, PXDNL, PKNOX2, NAA35, RIOX2, FAM184B, GLT1D1, PLPPR1, AMTN, RTTN, CCM2L, KRT26,
PDCL3P5, HMGN1P38, CCNJ, PABIR1, FEZF2, SHISA8, BARHL2, ACOT1, PRSS2, ZNF30, ANKRD45, PPP1R35, MAB21L2, ELOVL2, TCL1A, RELN, CCNB1, PPP1R2B, TAF1A, BAIAP2, WNT8A, OR4F21, MEI4, SIN3A, TMEM52,
ARMC1, CCDC6, AK3P3, ZNF849P, CELA2A, SLC5A11, UNC5C, COX8C, OFD1, BEAN1, TRBV12-5, ZNF887P, CENPU, NOL4, POLR3B, SNRPCP5, NOC3L, MTFR1, S100Z, NWD2, TSGA10, JPH1, GOLGA2P4, LARP7, SOX15,
ART5, GOLGA2P8, CCNI2, RBM22P3, OSCP1, KCNK9, SEPTIN14P19, RPL7AP64, DCLK2, ABCA12, PLAAT1, THRSP, CDC45, JARID2, CLUL1, XKRX, TTK, PRDX1P1, GRM7, MTRNR2L5, GRK1, SSTR3, CHRNE, SLC5A9, KNCN,
GUSBP8, H2BP2, DDX6P2, OR2L2, EEF1A1P31, HMGN2P7, HSF5, AGBL1, PPP1R3C, RPL19P11, FABP12, NLRP4, LRRC46, TRARG1, FNTB, ZNF815P, TP53TG3D, ANKRD20A10P, F9, ZNF883, ANO1, KRT8P5, PTGER4P3, CD200R1L, GPR156,
ZYG11A, SLC39A12, NAT2, LOC102723475, DCLRE1B, TP53TG3B, RAX, PRR15, CAMK2A, FAM90A24, SULT4A1, GATA4, SENP8, LRRC8E, NRBF2P2, MRC1, UMODL1, CROCCP5, TRDN, VWA3A, CTRB1, CKS1BP3, GOLGA8DP, FGF8, UTS2B,
OR52D1, BTBD18, CCDC60, DAB1, PARD6G, CUX2, BRINP1, ZFP69, CPA2, ANGPTL5, VWA3B, COPS8, HMMR, COL22A1, MND1, PPARGC1A, IL34, MED20, VN2R19P, ZHX3, HHEX, KCNA4, TPK1, FAM3B, NMRK2,
IWS1, NUFIP1, CIMAP1D, TRBV20-1, ARMC3, CCDC15, DNAJB13, HNRNPCP3, LRRC4, ZNF223, RBMX2, EFCAB10, DRC11, KRT80, HOXD8, ADRA2B, SWT1, ESRP1, VSIG10L, ADCY5, RBM46, OR10AH1P, MALRD1, ANKRD36BP1, PATL2,
USP43, PDE8B, TJP3, TPRG1, LAMB4, RPL23AP87, FAM81B, GLULP5, MUC16, SLCO1B7, SPDYC, PLAAT2, RIIAD1, CETN3, DDX10, SPSB4, TFAP2B, ZNF833P, TWIST1, OLIG1, PBK, TUBB8P8, OCA2, KRABD1, MYH15,
UBE2Q2, FAM90A12, ELK2AP, ZNF840P, SPAG11B, FRMD3, KRT16P1, PPP1R14C, DDIAS, PON3, SOHLH1, SLC35F4, MRGPRX2, RGS6, TFAP2D, RPS15AP27, MPC1L, KLF14, RPL23AP53, DUX4L9, MFSD2A, ARSH, DDX4, RPS26P47, ABCA11P,
AVEN, TMEM74, ZNF17, WHRN, OLFM4, DDX11L16, RPL12P25, TUBA3E, STOX1, PCGF6, ARHGAP6, LGI2, ATP6V1C2, TRPC5OS, SERINC4, FBXL13, PRTG, DGKI, STON1-GTF2A1L, TMEM247, FSAF1, ELOVL4, FBLN7, KRT18P61, DYNLRB2,
CNTN4, ZNF229, HMGB1P41, FAM184A, MTERF3, PTF1A, TRIM45, SLC3A1, LCA5, HES6, ZSCAN4, CIP2A, GRIN2B, TRGV8, GALNT14, CENPQ, PITX2, CNPY1, JPH2, GRHL2, FAM9B, MAP9, BMS1P13, CENPS-CORT, CLDN34,
PDPN, VAV3, FERMT1, TMC1, CDK15, MAEL, RSPH9, SLC24A5, MAGEC1, RPS6P12, DNAJC5G, KNG1, MRPS31P4, RAD54L, H3C1, TAF5, DDX11L9, GPR37, TOPAZ1, PWWP2AP1, GUCY1A2, FAM24B, SUV39H2, GNAT2, HTR7,
CACNA2D3, ELOVL3, SH3GL3, TEX101, TUBB8P7, ARHGAP19-SLIT1, TEX15, HTR3C, MAGOH, ZNF689, PPP1R3A, WFIKKN2, ITPRID1, DPH3P1, ZNF723, DNMT3B, MAJIN, ASZ1, TFDP3, TRIM62, EEF1B2P2, GPRC6A, KCTD16, SLC25A31, GFY,
MAL2, ZIM2, ZKSCAN4, MYOCD, MCHR2, PLAC1, NMNAT3, RNF212, AKAP17BP, SMC2, TECTA, WEE2, TCP11, FAM222B, CMKLR2, DPPA3P2, TRIM60, SORCS2, ZBTB7C, GSKIP, TRIM50, SASS6, ZFP69B, PTPRR, ALK,
SCN5A, ZAR1, MKRN6P, ESF1, SLC19A2, EYA1, POU4F2, ZSCAN21, KIF4B, CFAP99, ZCCHC2, ADAMTSL1, PLXNA4, GLYATL1, GOLGA8F, CNTN5, GKAP1, EYA2, DNAI3, ENTREP1, TMEM61, DUSP19, NECAB2, WNT8B, KALRN,
CTCFL, MYH8, SHCBP1, BAIAP2L1, RPL26P30, RAB27B, ZNF890P, RBM22P5, H2AC10P, ZP3, TDRD15, TESC, RTP1, ANKRD20A9P, TCL1B, GOLGA2P11, SIAH3, FANK1, ZNF876P, SLC22A2, KIF24, TUBAL3, ERICH5, ZNF132, CRPPA,
DNAI1, NEK2, FAM30B, CEP55, RERGL, POM121B, SLC27A6, TRHDE, HPSE2, SYCP3, PHACTR3, BLK, ESYT3, C20orf96, ALG1L8P, GUCY2F, REC114, TSPAN16, ESR2, UBTFL9, RPL18P11, ZC2HC1C, DPPA5P4, MT1H, MTMR8,
PTGER4P2, ARL13B, RUNDC3B, CCDC146, LINGO2, ZSWIM2, PRIM2, MIOXP1, AK8, FAT2, USP13, IQCB2P, XIRP2, TMEM232, OPALIN, EFHC2, BCL2L2-PABPN1, OR51E1, ZNF565, CCL25, ATP8B5P, ACR, NEFM, TGFA, TEAD4,
NANOS1, BBOF1, ZNF385B, TREHP1, SGMS2, HOXA4, RGS7, PRKG1, TBPL2, OR2D2, KASH5, SAXO6, TPX2, TUBA3D, RBPMS2, MYO3B, SRP72P1, SNAP91, OLFML1, PTPRT, GRM4, SLC38A8, GPAT3, SOX30, CCDC25,
PRG3, RFPL4AP6, DERL3, ZSCAN5B, SGCZ, PPEF1, B3GALNT1, FNDC7, SLC22A8, GNA14, EIF4E1B, ZNF654, KBTBD8, PAGE4, EBF2, AP1B1P1, MYLIP, RETNLB, SOHLH2, CLDN14, DCDC2, TMEM132B, CDH3, TKTL1, ZNF443,
ACKR4, RUMY2, OSR2, RPL4P6, ELAPOR2, POPDC3, THAP1, BORA, TMEM252, MTND6P5, SLCO2A1, TEK, SUGCT, RPL26L1, ORC1, HSPE1-MOB4, MCM10, BDNF, CALB1, SNAI3, WDCP, ZNF177, SKP2, PRADC1, TIGIT,
ERVFRD-1, CACNG5, GOLT1A, EXO1, RARRES2, PAMR1, FAM167A, MAGEA9B, BFSP2, NR1H4, CBLN4, OR5E1P, DBH, IL1RAPL1, TIFA, OR2AG2, ZNF215, BMPER, RASL11A, ROPN1L, TC2N, DEPDC7, PLEKHF2, TPT1P1, NLRP9,
UPP2, SERTM1, LIN28B, CNOT6LP1, CDH17, DOK5, SLC25A6P5, TLCD4, AMIGO1, F11, OTUD7A, TLCD1, GOLGA6B, TUBB7P, GAB1, ECEL1P3, PALB2, ANLN, ASF1B, IPO8, CELA1, ZNF93, MARCHF4, FAM9C, RUMY3,
ZBBX, UCMA, ANAPC10, MYBL1, CACNA2D1, MTCYBP11, NR2E1, BHLHE22, ABTB2, SPINK8, BTNL3, SSX3, TNN, TSPAN12, NPM1P31, PHF21B, SPHKAP, DPPA2P4, GOLGA8H, MT1DP, SEC22A, GNB3, LRRTM4, NLRP7, ZPLD1,
GALNTL6, KLHL32, HIGD1C, FBXO5, ZNF582, AXDND1, FTCD, NEUROG1, TDP1, AURKB, BRDT, FOXI3, KCNIP4, LMO1, RHPN2, ABCA17P, C13orf42, CENPS, TTC23L, CDC6, IL20RA, NLRP11, AGR2, OR52K2, SPATA31F3,
AKR1C8, KRT17P4, PCSK9, SGO1, GPR119, CARM1LP, ZFAND2A, NTN1, GBX2, RPSAP43, LRIG3, MYZAP, ASS1P11, DSCR8, TIAM1, IQCH, IGHV3-35, LIN9, DEPDC1B, CPSF4L, EVC2, RPS18P1, RYR2, GOLGA6A, MNS1,
TMEM163, NLRP2B, DNAAF11, ZNF860, DLGAP2, CCDC141, TP53TG3F, KDM1B, GRB7, DPEP1, ACVR1C, CAND2, NODAL, FUT3, OFCC1, COX4I2, SPTLC1P1, RUMY1, BOD1L2, HIC2, IL17B, THSD7B, POC5, ZNF416, COL6A6,
HMGB3P3, SSX2IP, RSPH10B2, PHYHIPL, COQ10BP2, CCDC192, SNX31, ANKRD18CP, IFNB1, TRIM6, COL28A1, SLC16A5, HOXA7, AKR1C4, CDC20, BMS1P10, MIXL1, ZNF404, CCNP, MIR1199, CSPG4P11, GCNT3, USP45, PRDM10, RPLP0P11,
HTR2C, SYCE2, TICRR, POTEB3, OR7E14P, ELMOD1, IL23R, GOLGA2P3Y, KRT18P64, MBL2, PAX8, CEACAMP10, MEIKIN, RPS6P7, ADAD1, DNAH12, PLS1, CLK3P2, CDK20, TENT5B, PON1, ACE2, CMKLR1, MYO16, MARK2P17,
ARPP21, LDHC, DPPA3, SH2D4A, CRYM, UBE2T, LDHAL6A, A1CF, USP2, PSMA8, SYT16, OACYLP, POLR3GP1, SUMO2P17, RALYL, GSC, TMEM171, FIBCD1, KLHL1, MCHR1, TENT5C, PGA5, STYK1, GAPDHP37, TRPC3,
MTUS1, EIF3KP2, TMC3, AMBP, GFRA3, CR1L, TRPC6P1, ADAM21, SMKR1, UBXN10, GRHL3, PMEL, PSMG1, AFAP1L2, CNOT11, THRB, LYPD1, DAZL, OR2L6P, RGS2, FBXO45, PPIAP26, TMEM131L, MYRIP, CPNE9,
OXT, JPH3, KIT, ST13P3, KCNS3, CCL24, CCDC177, FRG2, KCNH7, TRPV4, TPBGL, ASF1A, ANKRD37, OR7A5, RFPL4AL1, CENPE, FBXO16, CIMIP2B, CPS1, ANKRD30A, GOLGA8G, NR2E3, YBX1P2, SHROOM2, EPB41L5,
HMGN1P18, CCDC27, MRGPRX3, SNRPCP13, STK32B, ADAD2, ARHGEF16, NLGN1, PSMC1P10, GUCY2GP, ZAR1L, RNF122, SLC13A4, RPL35P6, CENPW, ALG1L3P, CYP11A1, ZNF560, SPR, THEM7P, ZNF831, PEBP4, TEX13D, DSCAML1, BBS9,
AOX1, NUP35, EPSTI1, ANKRD31, NRG1, CHRNA5, FUCA1P1, USH2A, NFXL1, FAM169A, SPINK5, PKD1L3, MGAM2, PLA2G10, OVCH2, LYPD6, COL6A4P1, RIT2, ABCG5, CLIP4, TAFA5, DNM1P34, NXPH1, CERS3, HEPHL1,
GINS2, RPL7P59, TPTE2P4, MYOC, ZNF705D, CALR3, CDC25A, ARG2, TRMT44, LIPM, SGCD, OR7E26P, ZNF256, GPR78, IFNWP2, AOAH, FBXO30, PTPN21, PROSER1, HDGFL1, LHX8, CHAC1, GLYATL1B, CYP2S1, HTR5BP,
NOX5, LMNTD1, MINAR1, DIAPH3, IRF6, CLEC3A, ZNF209P, ZPBP2, PTN, CMTM4, LINC00431, PDPK2P, SCGB3A2, COL6A5, SOST, CYP2C18, PAK1IP1, ISL1, OR52K1, FAM174B, OOSP1, FER1L6, ZNF143, GOLGA2P9, MT1G,
ATP2C2, TYRP1, SLC12A5, NUDT16L2P, FSTL5, ENOX1, NCKAP5, COPRS, HASPIN, ADAM7, SCGB2B3P, WDR87, SP6, PTH2R, UNC13C, LYPLA2P2, OR2L1P, TMEM179, CDC7, TULP3, CHEK1, NUDT11, ZNF239, DPF3, SAMTOR,
ELAVL2, IZUMO1R, PPP1R2P2, NAT1, WDR76, PARL, IGFBP1, MAGEA8, SLC6A5, ANKRD20A17P, PKP4P1, ABCC12, DCAF4L1, M1AP, TAT, HYLS1, NID2, CLUHP4, HMGB3P17, EGFEM1P, CDK5R2, DMRTA1, RND1, GOLGA8S, FKBP6,
CFAP206, DLX6, OR4F13P, KRT17P7, GTF2A1L, CHRNA3, NPM3, CIMAP3, NOS1AP, LHX6, SYT2, MSRA, EML5, CAPN14, ZNF799, UPF3AP2, DUX4, PTTG3P, INSC, DRC2, MTND3P13, CRHR1, ZNF788P, OR3A2, IGHVIII-38-1,
UBE2Q2P6, KCNB2, PDE1A, GALNT13, ZNF597, STK33P1, LTO1P1, RPL13AP2, THAP12P8, GPC5, CHRNA1, UBE2Q2P16, SAP18P3, PGM5, SNX25, HSF2BP, ZNF77, KLF7P1, CLDN18, NCAPG, KRT32, SH2D4B, CCZ1, CLOCK, USP35,
KCNV2, PRELID2, TOM1L1, FUT5, PRR36, AHRR, EEF1GP8, IQCF1, ADAMTS15, KCNH1, UGT2B7, FOXE1, CRISPLD1, HOXA1, ASAP2, CABYR, MTND5P1, DNAH10, CRTAC1, GRTP1, BRI3BPP1, LEF1, SKA3, ZNF501, ATP13A5,
EFNA3, CCDC148, CLCN3P1, FAM25BP, FRMD5, FAM86JP, PRSS51, ATP5MC1P4, MDGA2, PIK3C2G, ARHGAP18, FIGLA, TUBB8P9, DNM1P38, ERLN, SLC45A3, TIMD4, RPL23P2, KCND2, PRR5L, TMPRSS15, GABRP, FAM169BP, CFAP53, SLC35G1,
TMEM200A, FAM53A, SCG2, BUB1, GRM5, STXBP6, MB21D2, PROSER2, DIRAS3, LRRC38, CRYZ, GNAT3, LRGUK, KLK15, MAD2L1, ATP5PBP7, THAP9, NEIL3, ADGRG7, ARHGAP39, INSL4, TRIM36, UBBP5, OTUD4P1, BCL6B,
STK31, TRIM49D1, CIDEC, ARL4D, RAD51AP1, STXBP5L, TBPL1, ANKRD26P1, TP53TG3C, FEZ2, ONECUT1, RCC2P7, GPC6, NRG4, IGSF10, TLDC2, IMPG1, ENHO, TRIM61, DCLK3, ANKRD20A3P, JMY, TFCP2L1, ZCWPW2, MYH13,
KRT36, CLPS, CNGB3, SLC7A9, MIS18A, SLCO1B3, CDA, KCNK15, SGO2, GPHA2, CLCN4, CAB39P1, FAM217A, HERC2P10, SCEL, MAP3K7CL, MTCO3P15, NEK1, RESP18, EXOC3L2, TUBA4B, ABCB4, ACCSL, ZP2, HSPA1L,
PPY, ROS1, GRHL1, THSD7A, PLEKHB1, CCDC3, KIF15, TDRD10, PARS2, CDCA8, DNAH9, TTC6, TMCC2, TMEM132D, MAT1A, KIF4A, FTLP14, ABHD12B, TP53TG3E, EFCAB7, THAP10, BMPR1AP2, RSPH1, GPR160, OR4F7P,
KLHL15, THNSL1, CDH9, NPY4R2, BARD1, ULK4, ANO5, FIGNL1, ADAM18, DGKB, SYCE1, CREB3L3, SOX1, RSPO2, GRID2, TXLNB, ERC2, ADAMTS18, GRIN2A, SLCO1B1, LGALS12, OR2D3, CDR1, FLVCR2, TPI1P2,
CCDC39, CPA6, TTC29, PRLHR, TUBG2, FAHD2P1, VEPH1, CDH18, IL23A, RPSAP11, TRPM5, LRRC3B, NLRP2, SYN2, CFL1P1, SLC9C2, PTH1R, B3GNT4, MTND5P19, RS1, MTARC2, RIBC1, SNCB, CPED1, RPL39P18,
GEM, ZNF534, CLEC2A, GLRA2, LRRC7, STPG2, NSMCE4A, PRC1, ABCC6, PLSCR2, CNTNAP4, PLA2G12B, GABRG3, BCO1, DYNC2H1, DLG3, ODF4, PGA3, MLLT10P2, TAFA4, SLC4A7, PRR23D2, PGM5P4, GPR3, DAAM1,
DCAF4L2, MGAT5B, ARPC3P5, ST13P12, CFAP47, ZNF98, ITIH2, SAXO1, NSG1, RBAK-RBAKDN, HOXA3, NUF2, SMIM9, OR51Q1, C5, ABCA4, RBFOX1, CUBNP2, HMGN1P14, HMCN1, ZNF729, SAP30, NOSTRIN, IGHE, FGF9,
LRRIQ1, TEKT5, ZNF280C, SH3GL2, EPHB1, TUBBP5, ZMYND12, DEGS2, SPMIP9, H3-4, TET3, OR1H1P, CEP128, USP50, WFDC10B, ZNF57, ERBB4, BMS1P8, WSCD1, ELOA3P, DNA2, PPIAP14, HDC, BCL2L10, EDA,
RNF32, ALMS1P1, H3C8, SPIN3, MTUS2, GJA1P1, CCNA2, ZNF676, ERICH6B, MICAL2, ACTL7B, MYO1H, SEC14L1P1, RARB, CELA2B, CD163L1, NPM1P42, CBY2, XCR1, PDE9A, FAM228A, DNAH17, FAM149A, ASPM, TGM7,
TUBB8P11, PALM2AKAP2, KPNA7, CFAP210, EPHX3, NLRP5, TGM4, B4GALT6, NKX3-1, SLC17A8, SPATA22, CCDC175, PARD3, RMI2, CSNK1A1P1, CCDC110, GYG1, GNGT1, YEATS4, CDC27P1, PLEKHA8P1, AP1M2, OR51B5, DMBT1, NCAPGP1,
CPXM2, EPHA8, GOLGA6D, DCDC2C, BCLAF1P2, ZNF304, RNF34, COX7A2P1, NPIPB8, MEIOB, DNAH3, CCDC87, KRT18P12, DISP1, SUMO2P3, ZNF823, GAPDHP14, RACGAP1, CCT6P4, IGDCC3, GBX1, RPL7P42, ZNF782, STRA8, RAB23,
SPDL1, GABRR3, RIBC2, GPC3, DMGDH, EIF4HP2, AKR1B1P2, WDR25, MARCHF10, EID3, DNAH11, TMEM108, ZNF280B, FTMT, PPM1E, PPP1R3D, MEIOSIN, YBX2, LAD1, SPANXN1, TPRXL, ANKRD20A8P, ZNF502, PLCL1, ROBO4,
PDGFRL, CLDN12, CENPI, MIP, ACTG2, TSPEAR, NAA11, RASL10A, USP17L6P, TRPV6, CHODL, ALG1L2, TRIM60P14, DTL, ZNF449, GPR158, MROH2A, NAA30, ACOT4, HCN4, ZNF391, CDCA2, SLF1, FANCB, SERPINF2,
SNTG2, FRMPD4, ZNF257, RIOK1, POLB, TMEM63C, GRAMD2A, CCDC150P1, APOC4, ZBTB49, MMAA, ERI1, NKD2, KDF1, ALDH1A2, GML, HTR2A, FBXO10, TBX5, SIRPAP1, KCTD9P6, ZCWPW1, ARHGEF28, SOSTDC1, RPL23AP45,
TTC12, NKX1-2, PPP4R4, RBM11, SALL3, CCSER1, ECSCR, MYBPC2, ETAA1, HRG, NSUN7, RHOXF2, DUSP14, IGSF9, LRRIQ3, SPATA16, CDKL4, DPP10, HJURP, SEPTIN14P12, FAM133CP, ETNPPL, PGPEP1L, PARP16, ZNF571,
NPAS1, IGHV3-36, BTG4, SERHL2, ASB2, ZP1, SHD, ING3, ANKFN1, TDRD1, IGF2BP3, ORC5, FHIP1A, OSBPL10, HERC2P4, RSPH4A, RSPH14, TRPC7, PAK5, PIWIL3, BOD1, FMN1, SAA1, CEP152, BMS1P16,
RTN4IP1, TDRP, EMX1, C1orf146, ZSWIM3, CKMT2, KLF5, ASS1P1, OTOGL, MTMR3, SEC16B, PRAMEF19, TTC41P, CA10, NEK10, RAB25, PHF13, PTTG2, DCT, TMCO5B, PPP2R2C, SUMO2P15, OR1E1, MAB21L1, ZNF821,
PCNA, LIX1, DNM3, FAM25G, DPRX, EGFL6, DRC10, MYO5B, CCDC181, SLC25A14, GXYLT1P4, ZNF540, NUDT7, CELA3A, STAG3, TBX3, CCNE1, MPP4, BMP6, KATNBL1P6, ACTG1P15, TOX2, CFTR, RPS23P5, WDR72,
RAX2, CYP4X1, INTS8, A4GALT, HAP1, ATP2B2, TCAM1P, FANCM, CTNNA3, BNC1, HHAT, B3GNT2, CSMD1, RNF180, GCKR, IRAG2, BATF2, SYN3, ZNF402P, SVOPL, SYCE3, FAM81A, H2BP1, DMRTC2, ANKRD7,
BARX2, NLRP9P1, TRPA1, LYPD8, MTCO3P21, DYNC1I2P1, TXNP4, TOMM20P1, ARHGAP10, BCL2L12P1, TMC5, OVCH1, RSPH10B, DDX43, BPGM, ZNF610, ABCB11, SCN1A, MTCO1P55, RPL23AP47, LRP1B, TMEM253, ADAMTS9, RHEBL1, RADIL,
ZCCHC12, SYPL2, SUPT20HL2, HENMT1, GUCY1B2, GHRHR, TP63, ABCC6P1, NUP37, NCAPH, SPOCK3, ABCG8, GFRA2, FUNDC2P2, EBLN1, SLC22A20P, ZSCAN9, SORCS1, PAXIP1, BNIP1, SNRPCP16, GOLGA8EP, MTCYBP23, EFCAB6, UNKL,
PAGE5, PHOSPHO2, GTSF1L, CALML4, LHX2, SUPT3H, DOP1A, TAF3, MTND2P26, TLE6, ANO4, KATNAL1, DPPA5, KRT18P6, KARS1P2, POU4F1, CAPN13, OR1R1, MYPOP, KIF18A, CCDC171, GDAP1, PIP5K1B, SNX24, DCLRE1A,
CHIC1, KNSTRN, RPL35AP30, CDH12, CHST4, ASS1P10, LCA5L, WDR53, CIART, XRCC4, KCNK5, SLC8A2, ULK4P3, KLHDC7A, RIMBP2, CENPP, NGB, TP73, CYP4A11, WFDC13, CCNYL1, ACTL8, ZC2HC1B, PPFIA2, RPE65,
CCDC138, SKOR1, IL22RA2, DIRC3, EGF, HBE1, HOXA2, CCNO, ASTL, CLEC10A, TMEFF2, KIF23, GSDME, TDRD9, MAPK4, AKR1C7P, FAIM2, LRRC1, HMGCLL1, SLC26A5, CMTM8, SUSD3, CUL5, TUBB8P6, TRPC4,
ALG1L15P, RAP2CP1, TPT1P5, ADAMTS3, BMS1P9, CCDC63, BTBD8, USP44, PNLDC1, DSCC1, CNRIP1, SPATA2, IGFBPL1, FRG2B, PAIP1, NCAPD2P1, PIWIL2, TEX19, LHX4, ALKBH1, OR7E38P, TRIM53BP, H1-8, CCNB3, TDH,
GALNT18, RUMY4, FETUB, FHOD3, OR1L8, NUDCD1, NTRK2, PCP4L1, CCDC13, TUBB8, CRYBB3, PLAAT5, NLGN4X, FSTL4, RLN1, HAS3, CHIAP3, TIGD7, MITF, SCML1, CASP12, MUC3A, IL12B, AUNIP, ACVR1B,
FAM180A, ARMC2, KDM4D, PGA4, XG, UNC93A, STOML3, PADI6, ATRNL1, TROAP, NRAP, TNFSF12-TNFSF13, CCZ1B, GRIK4, FBXO43, PRL, KIF20A, EFHD1, ZNF727, SLC6A11, H1-1, POGLUT2, ZNF749, DDX59, SLC28A3,
AKIRIN2, ANKRD34C, SPMAP2, IQCJ-SCHIP1, PRR16, CHRDL2, PABPN1L, RPSAP70, CFAP161, ERCC6L, DNAI7, PIWIL1, SAMD5, RNF17, GABRR1, CNNM2, RPL32P29, PDZK1, SNRPGP14, HOXD1, HOMER1, RASGRF1, GLS2, GMNN, EFL1P1,
HNRNPA1P47, CLSPN, HERC6, RPL23AP44, NPSR1, DNAAF3, SMCO1, RRM2, AURKC, TAX1BP1, NELL1, ACTBP12, RPSAP33, RAB36, ESRRAP2, PARPBP, NAALAD2, ADGB, PTCHD3P3, RTL9, PCGF1, ADAMTS7P4, AKTIP, MYH16, PDE3A,
ADO, HIPK4, IFNW1, ATP6V0A4, AK5, RPS3P6, PCBP3, SLC25A3P1, CDK2AP2P2, ELOBP2, KCNN2, ILDR2, GPR143, SLC49A4, VTCN1, CKS1B, CIRSR, OR5BA1P, WDFY1, ADAMTS17, TLX2, ZNF285, CLTRN, SYNM, TMEM125,
ZNF155, SPESP1, TRIM71, LYPD4, HIGD2B, HNF1A, PLPP4, IRF8, ZNF732, RBM44, SEPTIN7P8, HOMER2P1, DNMT1, OR52I2, TMEM60, MSX2, KIAA1549L, CCDC77, CPA1, RPS9P1, SEPTIN7P6, TAF4B, TAFA2, IRGM, SSMEM1,
RAD21L1, NPM2, ZNF461, CFAP61, EPB41L4B, RAD54B, GRIP1, SV2B, GIPC2, MTND5P27, PHB1P12, SCGB2B2, POLR3G, PRKCG, FAM13A, JAZF1, GDPD4, UHRF1, SLC6A16, CTNNA2, MEGF10, DLGAP5, PTPN5, NEDD1, ZNF569,
SERPINB5, ODAD4, SLC27A2, GPD1, MAP6D1, ZNF354A, IQUB, SPAG1, AURKA, ZNF728, ABLIM2, CACNA1E, GCH1, RPS6P21, ZKSCAN2, OR3A1, CCNB2, TBCAP2, BMPR1AP1, IL17C, CPLX4, RPL13AP7, CTTNBP2, RPL23AP8, RUNX1T1,
SLC6A21P, OIP5, RPA4, SVEP1, NLRP8, ZNF433, CBX1P4, NME5, GLDN, NFE2L3P1, MUSK, FBXO47, PKHD1, PTH2, OR4F3, CDK7, DND1, TUBB8B, AACSP1, UGT3A1, PALM3, OTX2, PDZPH1P, SLC35D1, GNPDA2,
SEMA3E, PARD3B, MPP2, GPR39, PIGU, PWWP3B, ARHGAP20, CFAP184, CFAP58, MUPP, ZBTB39, RFPL3S, PLA2G4F, PCDH15, BAIAP2L2, DPPA3P1, FOXN4, ATOSA, SLC10A4, SP3P, UBE2C, MTATP6P15, ZNF227, SMC1B, HTR5A,
GAD1, EBF1, IQCJ, BRCA2, ZNF182, PLEKHG1, FHL5, ANKRD30BP3, MAP7D2, CATSPERT, HEY2, NEFH, NEBL, TP53TG3, OTUD3, LHX9, CRYBG2, FBXL22, MELK, MED12L, ASPHD2, CCDC73, KIAA0319, TLL1, CSPG4P5,
ANKRD6, WDR49, IL4, RPH3A, HNRNPA1P8, TIPARP, BNIP3P11, SPAG6, UGT2A1, ZNF222, HABP2, GARIN5A, COCH, CCK, OR52I1, ZNF214, AGMO, TUBA1C, FBXL21P, NIFKP6, WFDC2, EDAR, BEND3P1, AOC2, TMEM81,
OR9Q1, OR51J1, MUC12, RPL35P9, CCDC121, HHLA2, LRATD2, SBK3, SYCP2, RPLP1P6, CPN2, F2, B3GNT3, PCOLCE2, IL9, SLC18A2, CATSPERD, SFR1, TPTE, SACK1E, GTSF1, PARP12, CDK7P1, OOEP, FBP2,
IGSF5, JADE3, OR52M2P, RAB38, FSIP1, CNTN6, RIMKLA, ADTRP, CGREF1, TACR3, HNRNPA1P66, GEMIN5, MTRNR2L2, RPS13P2, RFESD, KCNG2, ANKRD18DP, SYCP2L, IFIT1P1, CETN4P, MYH4, SCARA5, DUSP10, CYP4A22, CLEC4C,
PMCH, RPL27AP5, FAM135B, LRRC37A12P, MTND5P28, ENTHD1, ASXL3, DCHS2, MRPL15P1, CTRB2, KLF11, SLC4A11, SPACA7, PDZD9, CCDC178, KIF2C, TMOD1, RPL39P36, DNAAF4, ESCO2, ZNF879, ULK4P1, GREB1L, NLRP14, PRAP1,
C11orf16, ANO3, CHEK2P2, NYX, EXO5, SAMD3, ACTN3, LRRC37A14P, MEX3D, H4C2, A2ML1, GPRASP3, RNF148, CNOT6L, KCNK16, SLITRK6, TDRD5, RPL36AP29, DLG2, H2BC11, KAAG1, UTP14A, KCNE2, SLC13A3, ECT2,
RGS22, PINX1, PDCL3, VRTN, SAMD15, KCNK13, ASAH2, PLEK2, CCDC7, TRAIP, TTC9B, CDH5, CRY1, CR2, NDUFB1P2, ANO7

Gene list: HUMAN ZYGOTE
